# GO0060349 bone morphogenesis

Organism: Homo sapiens
Source: miEAA, miRWalk GO mature

microRNAs (31):
hsa-let-7b-5p, hsa-miR-1-3p, hsa-miR-100-5p, hsa-miR-103a-3p, hsa-miR-125b-5p, hsa-miR-149-5p, hsa-miR-155-5p, hsa-miR-16-5p, hsa-miR-186-5p, hsa-miR-195-5p, hsa-miR-196a-5p, hsa-miR-19b-1-5p, hsa-miR-21-5p, hsa-miR-218-5p, hsa-miR-221-3p, hsa-miR-26a-5p, hsa-miR-26b-5p, hsa-miR-29a-3p, hsa-miR-320a-3p, hsa-miR-335-5p, hsa-miR-340-5p, hsa-miR-484, hsa-miR-590-3p, hsa-miR-628-3p, hsa-miR-7-5p,
hsa-miR-744-5p, hsa-miR-92a-3p, hsa-miR-92b-3p, hsa-miR-940, hsa-miR-98-5p, hsa-miR-99a-5p
